Compound: PD229363
Species: Homo sapiens
Database: Probes & Drugs

Targets (7):
- ATM (ATM serine/threonine kinase): biochemical pActivity 5.5
- CASP3 (caspase 3): biochemical pActivity 4.39
- KMT2A (lysine methyltransferase 2A): biochemical pActivity 5.55
- MEN1 (menin 1): biochemical pActivity 5.55
- NPC1 (NPC intracellular cholesterol transporter 1): biochemical pActivity 5.25
- RAB9A (RAB9A, member RAS oncogene family): biochemical pActivity 5.45
- SENP7 (SUMO specific peptidase 7): biochemical pActivity 5.42
